Gene list: PMC12486367-Supplementary_Data2.pdf-238-ATOH8_ATOH8
Species: Homo sapiens
Database: Harmonizome dataset Rummagene Transcription Factor Associations 2026
Study: PMC12486367
Set type: transcription factor
Association: gene-transcription factor associations from automated text-mining of biomedical literature
Measurement: association by text-mining

Genes (54):
- DUOX1 (dual oxidase 1)
- IRF2BP1 (interferon regulatory factor 2 binding protein 1)
- CLEC3B (C-type lectin domain family 3 member B)
- CFB (complement factor B)
- TSPAN8 (tetraspanin 8)
- USP54 (ubiquitin specific peptidase 54)
- LARGE1 (LARGE xylosyl- and glucuronyltransferase 1)
- STX11 (syntaxin 11)
- ID4 (inhibitor of DNA binding 4)
- LDLRAD4 (low density lipoprotein receptor class A domain containing 4)
- TSPAN7 (tetraspanin 7)
- PCDH7 (protocadherin 7)
- ABCA8 (ATP binding cassette subfamily A member 8)
- NOG (noggin)
- SYNPO2 (synaptopodin 2)
- VSTM2L (V-set and transmembrane domain containing 2 like)
- ANK3 (ankyrin 3)
- IGSF9B (immunoglobulin superfamily member 9B)
- FMO5 (flavin containing dimethylaniline monoxygenase 5)
- WFDC1 (WAP four-disulfide core domain 1)
- RCAN2 (regulator of calcineurin 2)
- TCIM (transcriptional and immune response regulator)
- RAMP3 (receptor activity modifying protein 3)
- CD24 (CD24 molecule)
- RAB7B (RAB7B, member RAS oncogene family)
- SCGB3A1 (secretoglobin family 3A member 1)
- TBX4 (T-box transcription factor 4)
- MAP3K14 (mitogen-activated protein kinase kinase kinase 14)
- ZBTB7C (zinc finger and BTB domain containing 7C)
- PLA2G1B (phospholipase A2 group IB)
- LAMA3 (laminin subunit alpha 3)
- ADA2 (adenosine deaminase 2)
- TMEM64 (transmembrane protein 64)
- LMOD1 (leiomodin 1)
- AGR2 (anterior gradient 2, protein disulphide isomerase family member)
- CXCL2 (C-X-C motif chemokine ligand 2)
- ANKRD29 (ankyrin repeat domain 29)
- SYBU (syntabulin)
- NES (nestin)
- GAMT (guanidinoacetate N-methyltransferase)
- CACNA2D2 (calcium voltage-gated channel auxiliary subunit alpha2delta 2)
- NKD1 (NKD inhibitor of Wnt signaling pathway 1)
- RNPEPL1 (arginyl aminopeptidase like 1)
- RRAD (RRAD, Ras related glycolysis inhibitor and calcium channel regulator)
- CNN1 (calponin 1)
- SHROOM4 (shroom family member 4)
- CRYM (crystallin mu)
- EPB41L3 (erythrocyte membrane protein band 4.1 like 3)
- ITGB6 (integrin subunit beta 6)
- CAVIN2 (caveolae associated protein 2)
- CYP4B1 (cytochrome P450 family 4 subfamily B member 1)
- TRPV2 (transient receptor potential cation channel subfamily V member 2)
- AGR3 (anterior gradient 3, protein disulphide isomerase family member)
- PLSCR4 (phospholipid scramblase 4)
